Organism: Homo sapiens
Source: Enrichr library Rummagene transcription factors
Set type: gene sets mined from supplementary tables of open-access papers
Resource: https://rummagene.com/

Genes (19):
- B2M (beta-2-microglobulin)
- BRAF (B-Raf proto-oncogene, serine/threonine kinase)
- CDKN2A (cyclin dependent kinase inhibitor 2A)
- FLT3 (fms related receptor tyrosine kinase 3)
- HRAS (HRas proto-oncogene, GTPase)
- KRAS (KRas proto-oncogene, GTPase)
- NF1 (neurofibromin 1)
- NRAS (NRAS proto-oncogene, GTPase)
- PARM1 (prostate androgen-regulated mucin-like protein 1)
- PPP6C (protein phosphatase 6 catalytic subunit)
- PRB1 (proline rich protein BstNI subfamily 1)
- PRB2 (proline rich protein BstNI subfamily 2)
- PRB3 (proline rich protein BstNI subfamily 3)
- PRB4 (proline rich protein BstNI subfamily 4)
- PRH1 (proline rich protein HaeIII subfamily 1)
- PRH2 (proline rich protein HaeIII subfamily 2)
- PTEN (phosphatase and tensin homolog)
- RAC1 (Rac family small GTPase 1)
- TP53 (tumor protein p53)

Gene set: PMC9069107-Table 5.xlsx-Table S5-Table S5 The Differences Of Significantly Mutated Genes And Their CNVs Between The High-Immunity And Low-Immunity Cohort The CNVs Of NBPF1 PARM1 And TP53 Were Missing TP53
Study: PMC9069107
